GO term: tetrahydrofolate interconversion
Species: Arabidopsis thaliana
Database: Gene Ontology annotations
Description: The chemical reactions and pathways by which one-carbon (C1) units are transferred between tetrahydrofolate molecules, to synthesize other tetrahydrofolate molecules.
Identifier: GO:0035999
Synonyms: folate cycle; folate transformations
Parent terms: is a one-carbon metabolic process; is a tetrahydrofolate biosynthetic process
Aspect: biological process
Evidence codes: IBA biological aspect of ancestor; IEA electronic annotation

Genes annotated directly (1):
- 5-FCL (5-formyltetrahydrofolate cycloligase): involved in, IBA

Genes annotated directly: involved in, IEA (9):
SHM7, SHM1, THFS, SHM3, AT2G20830, SHM4, EDA36, SHM6, SHM2

Genes annotated directly: involved in, IBA; IEA (6):
AT2G38660, AT4G00600, EMB3127, MTHFR2, AT3G12290, MTHFR1
